ADP-ribosylarginine-[protein] hydrolase activity
Bos taurus, Gene Ontology annotations

Catalysis of the reactions: H2O + N(omega)-(ADP-D-ribosyl)-L-arginyl-[protein] = ADP-D-ribose + L-arginyl-[protein], and H2O + N(omega)-(ADP-D-ribosyl)-L-arginine = ADP-D-ribose + L-arginine.

Identifier: GO:0003875
Synonyms: ADP-ribosylarginine hydrolase activity; ADPribosylarginine hydrolase activity
Parent terms: is a hydrolase activity, hydrolyzing N-glycosyl compounds; is a catalytic activity, acting on a protein
Aspect: molecular function
Evidence codes: IBA biological aspect of ancestor; IEA electronic annotation; ISS sequence or structural similarity

Genes annotated directly (2):
- ADPRHL1 (ADP-ribosylhydrolase like 1): enables, IEA
- ADPRH (ADP-ribosylarginine hydrolase): enables, IEA; ISS; IBA
